Organism: Oryza sativa
Source: Plant Cell Marker DataBase
Tissue: fruit

Markers, bulk rna-seq evidence (44):
- Os02g0630250
- LOC4327128 (zinc finger CCCH domain-containing protein 1-like)
- LOC4334732 (phospholipase D delta)
- Os03g0365475
- LOC4343773 (zinc finger protein 36-like)
- Os06g0117800
- Os09g0449500
- LOC107276456 (receptor-like cytosolic serine/threonine-protein kinase RBK2)
- LOC107278604 (ethylene-responsive transcription factor ERF018)
- LOC4330912 (endoglucanase 8-like)
- LOC_Os10g20960
- LOC4339030 (probable serine/threonine-protein kinase PBL7)
- LOC9267054 (uncharacterized LOC9267054)
- LOC4324847 (putative clathrin assembly protein At1g03050)
- LOC_Os10g16880
- OsalphaCA9
- LOC_Os04g40810
- LOC_Os06g39490
- LOC4329595 (GPI-anchored protein LLG1)
- Os09g0454400
- OsPAP3a
- LOC9272693 (pectinesterase inhibitor 10)
- LOC4325521 (aldehyde oxidase GLOX)
- LOC4341066 (proline-rich receptor-like protein kinase PERK12)
- Os02g0521800
- LOC4338163 (probable aquaporin TIP4-1)
- LOC112938290 (uncharacterized LOC112938290)
- PEG1
- LOC4326274 (phosphatidylinositol 4-kinase gamma 1)
- LOC4327196 (ATP-dependent 6-phosphofructokinase 6)
- LOC4342219 (large ribosomal subunit protein uL13y)
- Os06g0150000
- LOC4339594 (rop guanine nucleotide exchange factor 9)
- Os12g0231500
- LOC4327235 (uncharacterized LOC4327235)
- Os03g0703800
- LOC9271691 (uncharacterized LOC9271691)
- LOC4337432 (uncharacterized LOC4337432)
- LOC_Os10g07460
- LOC4327994 (uncharacterized LOC4327994)
- LOC107276473 (pollen receptor-like kinase 5)
- LOC4326526 (uncharacterized LOC4326526)
- LOC4331126 (uncharacterized LOC4331126)
- LOC4346134 (MADS-box transcription factor 7-like)

Markers, experimental evidence (4):
- LOC4330436 (growth-regulating factor 4-like): PMID 31020332
- LOC9269153 (transcription factor SPATULA): PMID 30030651
- LOC4328856 (E3 ubiquitin-protein ligase GW2): PMID 30367286
- LOC4330328 (MADS-box transcription factor 6-like): PMID 31919631

Cell type: fruit, fruit
Plant Ontology: PO:0009001
